# absent gametes

Organism: Mus musculus (genes given as human orthologs)
Source: Harmonizome dataset MPO Gene-Phenotype Associations
Set type: phenotype
Association: gene-phenotype associations from phenotyping studies of knockout mice
Measurement: association by various assays depending on phenotype

absence of mature reproductive cells, ovum or spermatozoon, capable of fusing with a cell of similar origin, but opposite sex to give a zygote (Mammalian Phenotype Ontology, MP_0001117)

Genes (150):
LHB, TBPL1, HOXA10, LIPE, ZBTB16, SPO11, RXFP1, MEI1, ATM, CDK4, FSHR, CUL4A, BAX, NANOS3, PSMC3IP, GNPAT, GTF2A1, MGAT2, SCMH1, MORC1, SLC4A2, DHH, ADRM1, DMC1, MCM8,
MEIOB, MOV10L1, GJA1, MAP2, UTP14C, HMGA1, STX2, STAG3, NBN, STRA8, LHX3, ATR, CNBD2, AGTPBP1, AKAP9, ETV5, P2RX1, ACVR2A, PANK2, HORMAD2, PIWIL1, FKBP6, TSC22D3, HCN2, GOLGA3,
TASP1, SYCE3, SLX4, TDRD9, LMNA, SUN1, CDK2, PAFAH1B1, YBX2, APAF1, INSL6, KISS1R, PIWIL2, PRDM1, IP6K1, MYBL1, PIN1, TDRD1, PPP1CC, NUPR1, SYCP1, MAD2L2, SLC19A2, SMC1B, RXFP2,
TERB1, RNF17, AGPS, CIB1, SBF1, PRDM9, SYCP3, FOXP3, HSP90AA1, RANBP9, LMTK2, FADS2, MSH4, AR, VRK1, KCNJ6, TDRD6, CLCN2, RNF8, BCL2, GAL3ST1, WT1, EIF4G3, BOLL, SIAH1,
SIX5, CLDN11, BRCA2, MEIG1, MSH5, SAFB, KIT, BSG, HMGA2, HOXA11, DMRTC2, CCNB1IP1, POLG, MLH1, KITLG, EHD1, HORMAD1, RAD21L1, BRCA1, MEI4, NME5, CLPP, MLH3, LOC101929327, IKBKG,
NANOS2, NHLH2, CKS2, PLD6, SLC12A2, TDRKH, SPATA22, NOBOX, SPMAP2, KISS1, RANBP1, FANCM, SYCE1, ZC3HC1, PROKR2, NUP210L, SYCP2, KL, DNMT3L, AK7, TPST2, REC8, RBM5, PATZ1, AFF4

Link: http://www.informatics.jax.org/searches/Phat.cgi?id=MP:0001117
